# Van den Ende-Gupta syndrome

Organism: Xenopus laevis
Source: Alliance of Genome Resources disease annotations
Evidence codes: IEA electronic annotation

A syndrome characterized by severe contractual arachnodactyly, distinctive facial features, blepharophimosis, and absence of neurological involvement that has material basis in homozygous or compound heterozygous mutation in the SCARF2 gene on chromosome 22q11.21.

Associated genes (2):
- scarf2.L (scavenger receptor class F member 2 L homeolog): implicated via orthology, IEA based on SCARF2 (Hsa)
- scarf2.S (scavenger receptor class F member 2 S homeolog): implicated via orthology, IEA based on SCARF2 (Hsa)

Identifier: DOID:0111699
Synonyms: blepharophimosis, arachnodactyly, and congenital contractures; Marden Walker Like Syndrome; Marden-Walker-like syndrome without psychmotor retardation; Marden Walker like syndrome without psychomotor retardation; SCARF2-RELATED CONDITION; VDEGS
Parent terms: is a autosomal recessive disease; is a blepharophimosis; is a syndrome; is a Arachnodactyly; is a Contracture; is a Multiple Abnormalities
